# multicellular organismal reproductive behavior

Organism: Homo sapiens
Source: Harmonizome dataset GO Biological Process Annotations
Set type: biological process
Association: gene-biological process associations from curated gene annotations
Measurement: association by literature curation

The specific behavior of an organism that is associated with reproduction in a multicellular organism. (Gene Ontology, GO_0033057)

Genes (22):
- AVP (arginine vasopressin)
- AVPR1A (arginine vasopressin receptor 1A)
- CREBRF (CREB3 regulatory factor)
- DBH (dopamine beta-hydroxylase)
- DMRTA1 (DMRT like family A1)
- DRD1 (dopamine receptor D1)
- DRD5 (dopamine receptor D5)
- FUOM (fucose mutarotase)
- GNAQ (G protein subunit alpha q)
- GRIN1 (glutamate ionotropic receptor NMDA type subunit 1)
- HEXB (hexosaminidase subunit beta)
- MBD2 (methyl-CpG binding domain protein 2)
- NCOA1 (nuclear receptor coactivator 1)
- NPAS1 (neuronal PAS domain protein 1)
- NPAS3 (neuronal PAS domain protein 3)
- NR3C1 (nuclear receptor subfamily 3 group C member 1)
- OXT (oxytocin/neurophysin I prepropeptide)
- OXTR (oxytocin receptor)
- PPP1R1B (protein phosphatase 1 regulatory inhibitor subunit 1B)
- PTEN (phosphatase and tensin homolog)
- THRA (thyroid hormone receptor alpha)
- THRB (thyroid hormone receptor beta)

Link: http://amigo.geneontology.org/amigo/term/GO:0033057
